# protein targeting (GO:0006605)

Organism: Mus musculus
Source: miEAA, GO Annotations indirect mature

microRNAs (132):
- mmu-miR-1912-3p
- mmu-miR-466n-3p
- mmu-miR-1191b-3p
- mmu-miR-760-3p
- mmu-miR-344e-3p
- mmu-miR-709
- mmu-miR-150-5p
- mmu-miR-297b-3p
- mmu-miR-758-3p
- mmu-miR-335-3p
- mmu-miR-136-5p
- mmu-miR-362-3p
- mmu-miR-3089-5p
- mmu-miR-34a-5p
- mmu-miR-17-5p
- mmu-miR-19b-3p
- mmu-miR-574-5p
- mmu-miR-3109-3p
- mmu-miR-3085-3p
- mmu-miR-10b-5p
- mmu-miR-762
- mmu-miR-15a-5p
- mmu-miR-466o-3p
- mmu-miR-344d-3p
- mmu-miR-10a-5p
- mmu-miR-879-5p
- mmu-miR-302a-3p
- mmu-miR-340-5p
- mmu-miR-3473d
- mmu-miR-448-5p
- mmu-miR-291a-3p
- mmu-miR-377-3p
- mmu-miR-493-3p
- mmu-miR-466l-3p
- mmu-miR-363-5p
- mmu-miR-5119
- mmu-miR-1953
- mmu-miR-3082-5p
- mmu-miR-466i-5p
- mmu-miR-539-3p
- mmu-miR-329-3p
- mmu-miR-34b-5p
- mmu-miR-1903
- mmu-miR-124-3p
- mmu-miR-155-5p
- mmu-miR-301a-3p
- mmu-miR-324-3p
- mmu-miR-466a-3p
- mmu-miR-298-5p
- mmu-miR-301b-3p
- mmu-miR-7b-5p
- mmu-miR-449b
- mmu-miR-181a-5p
- mmu-miR-129-1-3p
- mmu-miR-130b-3p
- mmu-miR-1950
- mmu-miR-3057-3p
- mmu-miR-24-3p
- mmu-miR-302d-3p
- mmu-miR-1981-5p
- mmu-miR-875-5p
- mmu-miR-3473b
- mmu-miR-5110
- mmu-miR-451a
- mmu-miR-466g
- mmu-miR-449a-5p
- mmu-miR-5135
- mmu-miR-376c-3p
- mmu-miR-425-5p
- mmu-miR-186-5p
- mmu-miR-7650-3p
- mmu-miR-129-2-3p
- mmu-miR-466f-5p
- mmu-miR-804
- mmu-miR-139-5p
- mmu-miR-34b-3p
- mmu-miR-669m-3p
- mmu-miR-149-5p
- mmu-miR-466i-3p
- mmu-miR-665-3p
- mmu-miR-295-3p
- mmu-miR-9-5p
- mmu-miR-883b-5p
- mmu-miR-1971
- mmu-miR-145a-5p
- mmu-miR-30e-5p
- mmu-miR-466l-5p
- mmu-miR-3094-5p
- mmu-miR-3059-5p
- mmu-miR-1195
- mmu-miR-3079-5p
- mmu-miR-34c-5p
- mmu-miR-105
- mmu-miR-185-5p
- mmu-miR-342-3p
- mmu-miR-362-5p
- mmu-miR-26a-5p
- mmu-miR-339-5p
- mmu-miR-5127
- mmu-miR-1943-5p
- mmu-miR-466d-3p
- mmu-miR-664-3p
- mmu-miR-302b-3p
- mmu-miR-674-5p
- mmu-miR-467g
- mmu-miR-381-3p
- mmu-miR-130a-3p
- mmu-miR-883a-5p
- mmu-miR-1199-5p
- mmu-miR-706
- mmu-miR-449c-5p
- mmu-miR-466e-3p
- mmu-miR-1896
- mmu-miR-3473a
- mmu-miR-3076-5p
- mmu-miR-1224-5p
- mmu-miR-466k
- mmu-miR-3064-5p
- mmu-miR-5113
- mmu-miR-669f-3p
- mmu-miR-466d-5p
- mmu-miR-223-3p
- mmu-miR-410-3p
- mmu-miR-1247-5p
- mmu-miR-590-3p
- mmu-miR-882
- mmu-miR-1298-5p
- mmu-miR-203-3p
- mmu-miR-466m-3p
- mmu-miR-881-3p
- mmu-miR-294-3p
- mmu-miR-22-3p
